Organism: Rattus norvegicus
Source: miEAA, miRBase Seed family mature

microRNAs (2):
rno-miR-27b-3p rno-miR-27a-3p

microRNA set: UCACAGU
